microRNA set: CISD1
Species: Homo sapiens
Database: miEAA, miRTarBase mature

microRNAs (21):
hsa-miR-3153 hsa-miR-4662a-5p hsa-miR-3927-3p hsa-miR-4668-5p hsa-miR-1260b hsa-miR-141-5p hsa-miR-6739-5p hsa-miR-6831-5p hsa-miR-6733-5p hsa-miR-92b-3p hsa-miR-3529-5p hsa-miR-3156-3p hsa-miR-379-5p hsa-miR-92a-3p hsa-miR-3148 hsa-miR-129-5p hsa-miR-188-3p hsa-miR-128-3p hsa-miR-662 hsa-miR-3651 hsa-miR-1260a
